Loeys-Dietz syndrome
Homo sapiens, Alliance of Genome Resources disease annotations

A syndrome that is characterized by increased risk of aortic aneurysm and dissection, elongated limbs, hypertelorism, bifid uvula and easy skin bruising due to mutations in TGFB3 that results in connective tissue defects.

Identifier: DOID:0050466
Synonyms: aortic and cerebral aneurysm with arterial tortuosity and skeletal manifestations; Loeys Dietz aortic aneurysm syndrome; Loeys Dietz syndrome, type 1A; Marfanoid disorder with craniosynostosis, type 2
Parent terms: is a autosomal dominant disease; is a Marfan syndrome; is a craniosynostosis; is a aortic aneurysm; is a Dissecting Aneurysm; is a Craniofacial Abnormalities
Child terms with annotated genes: Loeys-Dietz syndrome 6 (1); Loeys-Dietz syndrome 4 (1); Loeys-Dietz syndrome 2 (1); Loeys-Dietz syndrome 1 (1); Loeys-Dietz syndrome 5 (1); Loeys-Dietz syndrome 3 (1)
Evidence codes: IEA electronic annotation

Associated genes (6):
- TGFBR2 (transforming growth factor beta receptor 2): implicated via orthology, IEA based on Tgfbr2 (Mmu)
- TGFB2 (transforming growth factor beta 2): implicated via orthology, IEA based on Tgfb2 (Mmu)
- ORMDL3 (ORMDL sphingolipid biosynthesis regulator 3): implicated via orthology, IEA based on ORM2 (Sce)
- ORMDL2 (ORMDL sphingolipid biosynthesis regulator 2): implicated via orthology, IEA based on ORM2 (Sce)
- TGFBR1 (transforming growth factor beta receptor 1): implicated via orthology, IEA based on Tgfbr1 (Mmu)
- ORMDL1 (ORMDL sphingolipid biosynthesis regulator 1): implicated via orthology, IEA based on ORM2 (Sce)

Further genes annotated to more specific terms (3):
- SMAD2 (SMAD family member 2)
- SMAD3 (SMAD family member 3)
- TGFB3 (transforming growth factor beta 3)
